Organism: Rattus norvegicus
Source: miEAA, GO Annotations indirect mature

microRNAs (6):
- rno-let-7d-5p
- rno-let-7a-5p
- rno-miR-494-3p
- rno-miR-29b-1-5p
- rno-miR-542-3p
- rno-let-7e-5p

microRNA set: regulation of DNA-binding transcription factor activity (GO:0051090)
